Gene list: fcp1
Organism: Homo sapiens
Source: Harmonizome dataset GeneRIF Biological Term Annotations
Set type: biological term
Association: gene-biological term associations from literature-supported statements describing functions of genes
Measurement: association by literature curation

Genes (9):
FCP1, GTF2F1, GTF2F2, PRMT5, CTDP1, USP44, WEE1, CDC20, GTF2F2P1
